# luteolysis

Organism: Mus musculus
Source: Gene Ontology annotations
Aspect: biological process
Evidence codes: IEA electronic annotation

The lysis or structural demise of the corpus luteum. During normal luteolysis, two closely related events occur. First, there is loss of the capacity to synthesize and secrete progesterone (functional luteolysis) followed by loss of the cells that comprise the corpus luteum (structural luteolysis). Preventing luteolysis is crucial to maintain pregnancy.

Genes annotated directly: involved in, IEA (4):
- Casp2 (caspase 2)
- Casp3 (caspase 3)
- Mmp19 (matrix metallopeptidase 19)
- Notch1 (notch 1)

Further genes annotated to more specific terms (2):
Slit2, Slit3

Identifier: GO:0001554
Parent terms: is a ovulation cycle process; part of female gonad development
Child terms with annotated genes: apoptotic process involved in luteolysis (2)
